Gene list: rrna methyltransferase activity
Species: Homo sapiens
Database: Harmonizome dataset GO Molecular Function Annotations 2015
Description: Catalysis of the transfer of a methyl group from S-adenosyl-L-methionine to a nucleoside residue in an rRNA molecule. (Gene Ontology, GO_0008649)
Link: http://amigo.geneontology.org/amigo/term/GO:0008649
Set type: molecular function

Genes (11):
- DIMT1 (DIM1 rRNA methyltransferase and ribosome maturation factor)
- EMG1 (EMG1 N1-specific pseudouridine methyltransferase)
- FBL (fibrillarin rRNA 2'-O-methyltransferase)
- FTSJ3 (FtsJ RNA 2'-O-methyltransferase 3)
- METTL15 (methyltransferase 15, mitochondrial 12S rRNA N4-cytidine)
- METTL16 (methyltransferase 16, RNA N6-adenosine)
- METTL25B (methyltransferase like 25B)
- MRM2 (mitochondrial rRNA methyltransferase 2)
- SAMTOR (S-adenosylmethionine sensor upstream of mTORC1)
- TFB1M (transcription factor B1, mitochondrial)
- TFB2M (transcription factor B2, mitochondrial)
